sparse or absent eyelashes
Homo sapiens, Harmonizome dataset HPO Gene-Disease Associations

Link: http://compbio.charite.de/hpoweb/showterm?id=HP:0200102
Set type: phenotype
Association: gene-phenotype associations by mapping disease genes to disease phenotypes
Measurement: association by data aggregation

Genes (42):
KRT85 NOP10 DSP CDH3 SF3B4 BRAF HR RNU4ATAC FIG4 DOLK LMNA NECTIN1 FREM2 EDAR DSC3 SOX18 TCOF1 EBP TP63 TMCO1 SNRPE RMRP NECTIN4 GJB6 TWIST2
FRAS1 EDA DSG4 SAT1 GJB2 DKC1 BANF1 PHGDH RIPK4 MBTPS2 LPAR6 CLDN1 LIPH RPL21 ZMPSTE24 ALX1 GRIP1
